ZNHIT1 (Homo sapiens): relations recorded in curated interaction databases

ZNHIT1 interacts with ACTL6A (IntAct/BioGRID/HPRD) [PMID 15647280, 16230350, 28561026, 33961781, 35831314]; ACTL6B (BioGRID) [PMID 33961781]; ACTR5 (HPRD) [PMID 16230350]; ACTR6 (IntAct/BioGRID/HPRD) [PMID 15647280, 16230350, 20473270, 24463511, 26186194, 28514442 and 3 more]; ACTR8 (HPRD) [PMID 16230350]; ANP32E (IntAct) [PMID 24463511]; APBB2 (IntAct) [PMID 32814053]; APP (IntAct) [PMID 31413325, 35914814]; ARHGEF7 (BioGRID) [PMID 33961781]; BCL6 (IntAct/BioGRID) [PMID 32296183]; BRD8 (IntAct/HPRD) [PMID 15647280, 16230350, 24463511]; BRK1 (IntAct) [PMID 32814053]; COL8A1 (IntAct/BioGRID) [PMID 32296183]; CRTAP (BioGRID) [PMID 33961781]; CSNK2B (BIND/IntAct/HPRD) [PMID 14667819]; CYSRT1 (IntAct/BioGRID) [PMID 32296183]; DAPP1 (IntAct/BioGRID) [PMID 25814554]; DMAP1 (IntAct/BioGRID/HPRD) [PMID 15647280, 16230350, 24463511, 28561026, 33961781]; DNM1L (IntAct) [PMID 32814053]; EEF1D (IntAct) [PMID 32814053]; EP400 (IntAct/HPRD) [PMID 15647280, 16230350, 24463511]; EPC1 (IntAct/HPRD) [PMID 15647280, 16230350, 24463511]; EPC2 (IntAct) [PMID 15647280, 24463511]; FHL5 (IntAct/BioGRID) [PMID 32296183]; FMR1 (IntAct) [PMID 32814053].
ZNHIT1 interacts with FZR1 (BioGRID) [PMID 33306668]; GIT1 (BioGRID) [PMID 33961781]; GIT2 (BioGRID) [PMID 33961781]; GOLGA6L9 (IntAct/BioGRID) [PMID 32296183]; GRB7 (IntAct/BioGRID) [PMID 25814554]; H2AZ1 (IntAct/BioGRID) [PMID 20473270, 24463511, 28242625, 33961781, 35271311]; H2BC1 (IntAct/BioGRID) [PMID 26186194, 28514442, 33961781]; H2BC10 (IntAct/BioGRID) [PMID 24463511, 33961781]; H2BC26 (BioGRID) [PMID 33961781]; H2BC4 (IntAct/BioGRID) [PMID 24463511, 33961781]; H2BC6 (IntAct/BioGRID) [PMID 24463511, 33961781]; H2BC7 (IntAct/BioGRID) [PMID 24463511, 33961781]; H2BC8 (IntAct/BioGRID) [PMID 24463511, 33961781]; H4C1 (BioGRID) [PMID 30804502]; H4C11 (BioGRID) [PMID 30804502]; H4C12 (BioGRID) [PMID 30804502]; H4C13 (BioGRID) [PMID 30804502]; H4C14 (BioGRID) [PMID 30804502]; H4C15 (BioGRID) [PMID 30804502]; H4C16 (BioGRID) [PMID 30804502]; H4C2 (BioGRID) [PMID 30804502]; H4C3 (BioGRID) [PMID 30804502]; H4C4 (BioGRID) [PMID 30804502]; H4C5 (BioGRID) [PMID 30804502]; H4C6 (BioGRID) [PMID 30804502].
ZNHIT1 interacts with H4C8 (BioGRID) [PMID 30804502]; H4C9 (BioGRID) [PMID 30804502]; HINFP (BioGRID) [PMID 17577209]; HNF4A (BIND) [PMID 14988562]; ING3 (IntAct/HPRD) [PMID 15647280, 16230350, 24463511]; INO80B (HPRD) [PMID 16230350]; INO80C (HPRD) [PMID 16230350]; INO80E (HPRD) [PMID 16230350]; IPO9 (IntAct) [PMID 24463511]; KANK2 (IntAct/BioGRID) [PMID 32296183]; KAT5 (IntAct/HPRD) [PMID 15647280, 16230350, 24463511]; KDM5C (BioGRID) [PMID 33961781]; KRTAP10-6 (IntAct/BioGRID) [PMID 32296183]; KRTAP10-7 (IntAct/BioGRID) [PMID 25416956]; KRTAP12-2 (IntAct/BioGRID) [PMID 32296183]; LCA5 (IntAct/BioGRID) [PMID 26638075]; MAD2L1 (BioGRID) [PMID 33961781]; MAPK11 (IntAct/HPRD) [PMID 17380123]; MAPK14 (IntAct/BioGRID/HPRD) [PMID 17380123, 18230642, 18624398]; MAPK9 (IntAct/BioGRID) [PMID 32296183]; MDFI (IntAct/BioGRID) [PMID 32296183]; MEAF6 (IntAct/HPRD) [PMID 15647280, 16230350]; MORF4L1 (IntAct/HPRD) [PMID 15647280, 16230350, 24463511]; MORF4L2 (IntAct/HPRD) [PMID 15647280, 16230350, 24463511]; MRGBP (IntAct/HPRD) [PMID 15647280, 16230350, 24463511].
ZNHIT1 interacts with MTMR1 (BioGRID) [PMID 25659891]; MYC (BIND) [PMID 12808131]; MYO5B (IntAct/BioGRID) [PMID 32296183]; NFATC2IP (IntAct/BioGRID) [PMID 28514442, 33961781]; NFRKB (HPRD) [PMID 16230350]; OTX2 (IntAct/BioGRID) [PMID 32296183]; P3H1 (BioGRID) [PMID 33961781]; P4HA3 (IntAct/BioGRID) [PMID 28514442, 33961781]; PCNA (IntAct) [PMID 26030842]; PRKDC (IntAct) [PMID 24463511]; PSMG3 (BioGRID) [PMID 33961781]; RAMP2 (HPRD) [PMID 16230350]; RUVBL1 (IntAct/BioGRID/HPRD) [PMID 15647280, 16230350, 24463511, 28514442, 28561026, 33961781 and 2 more]; RUVBL2 (IntAct/BioGRID/HPRD) [PMID 15647280, 16230350, 24463511, 28514442, 28561026, 33961781 and 2 more]; S100A16 (HPRD) [PMID 16189514]; SBF1 (BioGRID) [PMID 25659891]; SH2D1A (IntAct/BioGRID) [PMID 25814554]; SRCAP (IntAct/BioGRID/HPRD) [PMID 15647280, 16230350, 24463511, 28561026, 33961781, 35831314]; SSRP1 (IntAct) [PMID 24463511]; SUPT16H (IntAct) [PMID 24463511]; TAF1 (BIND) [PMID 12808131]; TNIP1 (IntAct/BioGRID) [PMID 25416956]; TP53 (BioGRID/HPRD) [PMID 17380123]; TP53BP1 (IntAct) [PMID 17380123]; TROAP (HPRD) [PMID 16230350].
ZNHIT1 interacts with TRRAP (IntAct/HPRD) [PMID 15647280, 16230350, 24463511]; UBC (IntAct) [PMID 17380123]; VPS72 (IntAct/BioGRID/HPRD) [PMID 15647280, 16230350, 24463511, 28561026, 33961781, 35831314]; XRCC5 (IntAct) [PMID 24463511]; YEATS4 (IntAct/BioGRID/HPRD) [PMID 15647280, 16230350, 24463511, 26186194, 26496610, 28514442 and 2 more]; YY1 (IntAct/BioGRID) [PMID 35140242]; ZRANB1 (BioGRID) [PMID 35944360].
ZNHIT1 is in a complex with ACTL6A (IntAct/CORUM) [PMID 14681455, 15647280, 16634648, 17101442, 25176633]; ACTR6 (IntAct/CORUM) [PMID 14681455, 15647280, 16634648, 17101442, 25176633]; DMAP1 (IntAct) [PMID 14681455, 15647280, 16634648, 17101442, 25176633]; EAF2 (CORUM) [PMID 15647280]; H2AZ1 (CORUM) [PMID 15647280]; RUVBL1 (IntAct/CORUM) [PMID 14681455, 15647280, 16634648, 17101442, 25176633]; RUVBL2 (IntAct/CORUM) [PMID 14681455, 15647280, 16634648, 17101442, 25176633]; SRCAP (IntAct/CORUM) [PMID 14681455, 15647280, 16634648, 17101442, 25176633]; VPS72 (IntAct/CORUM) [PMID 14681455, 15647280, 16634648, 17101442, 25176633]; YEATS4 (IntAct/CORUM) [PMID 14681455, 15647280, 16634648, 17101442, 25176633].